Pathway: HH-Core
Species: Homo sapiens
Database: Signalink, ConsensusPathDB

Genes (19):
- DISP2 (dispatched RND transporter family member 2)
- PTCH1 (patched 1)
- GSK3B (glycogen synthase kinase 3 beta)
- MAP2K1 (mitogen-activated protein kinase kinase 1)
- GLIS2 (GLIS family zinc finger 2)
- SHH (sonic hedgehog signaling molecule)
- DISP1 (dispatched RND transporter family member 1)
- IHH (Indian hedgehog signaling molecule)
- FOXC1 (forkhead box C1)
- PTCH2 (patched 2)
- GLI3 (GLI family zinc finger 3)
- GLI1 (GLI family zinc finger 1)
- PRKACA (protein kinase cAMP-activated catalytic subunit alpha)
- CSNK1A1L (casein kinase 1 alpha 1 like)
- AKT1 (AKT serine/threonine kinase 1)
- SUFU (SUFU negative regulator of hedgehog signaling)
- DISP3 (dispatched RND transporter family member 3)
- DHH (desert hedgehog signaling molecule)
- SMO (smoothened, frizzled class receptor)
